Relations of Homo sapiens NDUFV3 in curated interaction databases, through Pathway Commons

NDUFV3 interacts with AARS2 (BioGRID) [PMID 34079125]; ACAD9 (BioGRID) [PMID 32877691]; AIFM1 (BioGRID) [PMID 34079125]; AQP3 (BioGRID) [PMID 33961781]; ARSA (BioGRID) [PMID 33961781]; AUH (BioGRID) [PMID 32877691]; C12orf75 (BioGRID) [PMID 33961781]; C1QBP (BioGRID) [PMID 32877691]; C8orf82 (BioGRID) [PMID 32877691]; CCDC90B (BioGRID) [PMID 32877691]; CDC42 (IntAct/BioGRID) [PMID 26496610]; CHCHD1 (BioGRID) [PMID 32877691]; CLPB (BioGRID) [PMID 32877691]; CLPP (BioGRID) [PMID 31056398, 32628020]; COX15 (BioGRID) [PMID 32877691]; COX4I1 (BioGRID) [PMID 34079125]; COX8A (BioGRID) [PMID 34079125]; CRELD1 (BioGRID) [PMID 33961781]; CRYZ (BioGRID) [PMID 32877691]; CS (BioGRID) [PMID 32877691, 34079125]; CYBC1 (BioGRID) [PMID 33961781]; CYP2J2 (BioGRID) [PMID 33961781]; DDX28 (BioGRID) [PMID 32877691]; DHX30 (BioGRID) [PMID 32877691]; DNAJA3 (BioGRID) [PMID 33957083].
NDUFV3 interacts with DNAJC15 (BioGRID) [PMID 33957083]; DNAJC19 (BioGRID) [PMID 33957083]; DNAJC28 (BioGRID) [PMID 33957083]; DNAJC30 (IntAct/BioGRID) [PMID 26186194, 28514442, 33961781]; DNAJC4 (BioGRID) [PMID 33957083]; EXD2 (BioGRID) [PMID 32877691]; EXTL3 (BioGRID) [PMID 33961781]; FAM185A (BioGRID) [PMID 33961781]; FANCD2 (BioGRID) [PMID 31180492]; FARS2 (BioGRID) [PMID 33961781]; FASTKD2 (BioGRID) [PMID 32877691]; FASTKD3 (BioGRID) [PMID 32877691]; FASTKD5 (BioGRID) [PMID 32877691]; GATD3 (BioGRID) [PMID 32877691]; GFM1 (BioGRID) [PMID 32877691]; GFM2 (BioGRID) [PMID 32877691]; GJA8 (BioGRID) [PMID 33961781]; GOLT1B (IntAct/BioGRID) [PMID 26496610]; GRIA2 (IntAct/BioGRID) [PMID 26496610]; GRSF1 (BioGRID) [PMID 29395067, 32877691]; H2BC9 (IntAct/BioGRID) [PMID 30021884]; HINT2 (BioGRID) [PMID 32877691]; HLA-DRB1 (BioGRID) [PMID 33961781]; HSCB (IntAct/BioGRID) [PMID 28380382, 33957083]; HSPA1A (BioGRID) [PMID 32687490].
NDUFV3 interacts with HSPA1B (BioGRID) [PMID 32687490]; HSPA7 (BioGRID) [PMID 32687490]; HSPA9 (BioGRID) [PMID 33957083]; HTRA2 (IntAct/BioGRID) [PMID 31617661]; ILF3 (BioGRID) [PMID 22939629]; IMMP1L (IntAct/BioGRID) [PMID 31617661]; IMMP2L (IntAct/BioGRID) [PMID 31617661]; LMBR1L (BioGRID) [PMID 31073040]; LONP1 (BioGRID) [PMID 32877691]; LRPPRC (BioGRID) [PMID 32877691]; MCU (BioGRID) [PMID 32877691]; MCUB (BioGRID) [PMID 32877691]; MCUR1 (BioGRID) [PMID 32877691]; MDH2 (BioGRID) [PMID 32877691]; METTL15 (BioGRID) [PMID 32877691]; METTL17 (BioGRID) [PMID 32877691]; MOV10 (BioGRID) [PMID 22658674]; MRPL11 (BioGRID) [PMID 32877691]; MRPL58 (BioGRID) [PMID 32877691]; MRPS12 (BioGRID) [PMID 32877691]; MRPS26 (BioGRID) [PMID 32877691]; MRRF (BioGRID) [PMID 32877691]; MT-ND1 (IntAct/BioGRID) [PMID 19688755, 33961781]; MT-ND2 (BioGRID) [PMID 33961781]; MT-ND4 (IntAct/BioGRID) [PMID 19688755, 33961781].
NDUFV3 interacts with MT-ND5 (BioGRID) [PMID 33961781]; MTERF3 (BioGRID) [PMID 32877691]; MTFMT (BioGRID) [PMID 32877691]; MTG1 (BioGRID) [PMID 32877691]; MTG2 (BioGRID) [PMID 32877691]; MTIF2 (BioGRID) [PMID 32877691]; MTIF3 (BioGRID) [PMID 32877691]; MTNAP1 (BioGRID) [PMID 32877691]; MTRES1 (BioGRID) [PMID 32877691]; MTRF1 (BioGRID) [PMID 32877691]; MTRF1L (BioGRID) [PMID 32877691]; MTRFR (BioGRID) [PMID 32877691]; NDUFA1 (BioGRID) [PMID 33961781]; NDUFA10 (IntAct/BioGRID) [PMID 19688755, 33961781]; NDUFA11 (IntAct/BioGRID) [PMID 19688755, 24344204]; NDUFA12 (IntAct/BioGRID) [PMID 19688755, 24344204, 33961781]; NDUFA13 (IntAct/BioGRID) [PMID 19688755, 28514442, 33961781]; NDUFA2 (IntAct/BioGRID) [PMID 19688755, 33961781]; NDUFA3 (BioGRID) [PMID 33961781]; NDUFA4 (IntAct) [PMID 19688755]; NDUFA5 (IntAct/BioGRID) [PMID 19688755, 33961781]; NDUFA6 (IntAct/BioGRID) [PMID 12611891, 19688755, 33961781]; NDUFA7 (IntAct/BioGRID) [PMID 19688755, 33961781]; NDUFA8 (IntAct/BioGRID) [PMID 19688755, 26186194, 28514442, 33961781]; NDUFA9 (IntAct/BioGRID) [PMID 19688755, 24344204, 33961781].
NDUFV3 interacts with NDUFAB1 (BioGRID) [PMID 33961781]; NDUFAF2 (BioGRID) [PMID 33961781]; NDUFB1 (BioGRID) [PMID 33961781]; NDUFB10 (IntAct/BioGRID) [PMID 19688755, 33961781]; NDUFB11 (IntAct/BioGRID) [PMID 19688755, 28514442, 33961781]; NDUFB2 (BioGRID) [PMID 33961781]; NDUFB3 (IntAct/BioGRID) [PMID 19688755, 33961781]; NDUFB4 (BioGRID) [PMID 33961781]; NDUFB5 (IntAct/BioGRID) [PMID 19688755, 33961781]; NDUFB6 (BioGRID) [PMID 33961781]; NDUFB7 (IntAct/BioGRID) [PMID 19688755, 33961781]; NDUFB8 (IntAct/BioGRID) [PMID 19688755, 33961781]; NDUFB9 (IntAct/BioGRID) [PMID 19688755, 33961781]; NDUFC2 (IntAct/BioGRID) [PMID 19688755, 33961781]; NDUFS1 (IntAct/BioGRID) [PMID 19688755, 22939629, 33961781]; NDUFS2 (IntAct/BioGRID) [PMID 19688755, 33961781]; NDUFS3 (IntAct/BioGRID) [PMID 19688755, 24344204, 26186194, 27499296, 28514442, 33961781]; NDUFS4 (IntAct/BioGRID) [PMID 19688755, 24344204, 33961781]; NDUFS5 (IntAct/BioGRID) [PMID 19688755, 24344204, 33961781]; NDUFS6 (IntAct/BioGRID) [PMID 19688755, 24344204, 28514442, 33961781]; NDUFS7 (IntAct/BioGRID) [PMID 19688755, 28514442, 33961781]; NDUFS8 (IntAct/BioGRID) [PMID 19688755, 33961781]; NDUFV1 (IntAct/BioGRID) [PMID 19688755, 24344204, 30021884, 33961781]; NDUFV2 (IntAct/BioGRID) [PMID 19688755, 22939629, 24344204, 33961781]; NGRN (BioGRID) [PMID 32877691].
NDUFV3 interacts with NXF1 (BioGRID) [PMID 22658674]; OMA1 (IntAct/BioGRID) [PMID 31617661]; OTC (BioGRID) [PMID 32877691]; PARL (IntAct/BioGRID) [PMID 31617661]; PDHA1 (BioGRID) [PMID 34079125]; PHB2 (BioGRID) [PMID 34079125]; PHYHIP (IntAct/BioGRID/HPRD) [PMID 16169070]; PLEKHA4 (BioGRID) [PMID 31091453]; PMPCA (BioGRID) [PMID 32877691]; PMPCB (BioGRID) [PMID 32877691]; PRKCI (BioGRID) [PMID 36736316]; PRRT2 (IntAct/BioGRID) [PMID 26186194, 28514442, 33961781]; PRUNE2 (IntAct/BioGRID) [PMID 30021884]; PTBP1 (BioGRID) [PMID 34133714]; RHOG (BioGRID) [PMID 31871319]; RMND1 (BioGRID) [PMID 32877691]; RPUSD3 (BioGRID) [PMID 32877691]; RPUSD4 (BioGRID) [PMID 32877691]; SAYSD1 (BioGRID) [PMID 33961781]; SERINC1 (IntAct/BioGRID) [PMID 28514442, 33961781]; SETDB2 (IntAct/BioGRID) [PMID 30021884]; SFXN1 (BioGRID) [PMID 34079125]; SHMT2 (BioGRID) [PMID 22658674]; SLC25A12 (BioGRID) [PMID 32877691]; SLC25A3 (BioGRID) [PMID 22939629].
NDUFV3 interacts with SLC25A51 (BioGRID) [PMID 32877691]; SLC25A6 (BioGRID) [PMID 22939629]; SLIRP (BioGRID) [PMID 32877691]; SPATA20 (BioGRID) [PMID 33961781]; SSBP1 (BioGRID) [PMID 32877691]; SSMEM1 (IntAct/BioGRID) [PMID 28514442, 33961781]; SURF1 (BioGRID) [PMID 32877691]; TACO1 (BioGRID) [PMID 32877691]; TBRG4 (BioGRID) [PMID 32877691]; TEFM (BioGRID) [PMID 32877691]; TFAM (BioGRID) [PMID 32877691]; TIMM29 (BioGRID) [PMID 32877691]; TIMMDC1 (IntAct/BioGRID) [PMID 24344204]; TMEM70 (BioGRID) [PMID 32877691]; TMX2 (IntAct/BioGRID) [PMID 26186194, 28514442, 33961781]; TOP3A (BioGRID) [PMID 33961781]; TRAP1 (BioGRID) [PMID 34079125]; TRUB2 (BioGRID) [PMID 32877691]; TSFM (BioGRID) [PMID 32877691]; TSHZ2 (BioGRID) [PMID 33961781]; TUFM (BioGRID) [PMID 32877691]; UBA1 (IntAct/BioGRID) [PMID 26496610]; VAPA (IntAct/BioGRID) [PMID 26496610]; VAPB (BioGRID) [PMID 26186194]; VPS18 (IntAct/BioGRID) [PMID 26496610].
NDUFV3 interacts with VWA8 (BioGRID) [PMID 32877691]; WRAP53 (IntAct/BioGRID) [PMID 26496610]; YIPF3 (IntAct/BioGRID) [PMID 28514442, 33961781]; ZRANB1 (BioGRID) [PMID 35944360].
NDUFV3 is affected by FAD (IntAct) [PMID 14681455, 16756485, 16828051, 24344204, 30030361]; FMN(3-) (IntAct) [PMID 14681455, 16756485, 16828051, 24344204, 30030361]; Fe2S2 iron-sulfur cluster (IntAct) [PMID 14681455, 16756485, 16828051, 24344204, 30030361]; Fe4S4 iron-sulfur cluster (IntAct) [PMID 14681455, 16756485, 16828051, 24344204, 30030361]; iron-sulfur cluster (IntAct) [PMID 14681455, 16756485, 16828051, 24344204, 30030361].
NDUFV3 is in a complex with MT-ND1 (IntAct/CORUM) [PMID 12611891, 14681455, 16756485, 16828051, 24344204, 30030361]; MT-ND2 (IntAct/CORUM) [PMID 12611891, 14681455, 16756485, 16828051, 24344204, 30030361]; MT-ND3 (IntAct/CORUM) [PMID 12611891, 14681455, 16756485, 16828051, 24344204, 30030361]; MT-ND4 (IntAct) [PMID 14681455, 16756485, 16828051, 24344204, 30030361]; MT-ND4L (IntAct/CORUM) [PMID 12611891, 14681455, 16756485, 16828051, 24344204, 30030361]; MT-ND5 (IntAct/CORUM) [PMID 12611891, 14681455, 16756485, 16828051, 24344204, 30030361]; MT-ND6 (IntAct/CORUM) [PMID 12611891, 14681455, 16756485, 16828051, 24344204, 30030361]; NDUFA1 (IntAct/CORUM) [PMID 12611891, 14681455, 16756485, 16828051, 24344204, 30030361]; NDUFA10 (IntAct/CORUM) [PMID 12611891, 14681455, 16756485, 16828051, 17438127, 24344204 and 1 more]; NDUFA11 (IntAct/CORUM) [PMID 12611891, 14681455, 15317750, 16756485, 16828051, 24344204 and 1 more]; NDUFA12 (IntAct/CORUM) [PMID 12611891, 14681455, 15317750, 16756485, 16828051, 24344204 and 1 more]; NDUFA13 (IntAct/CORUM) [PMID 12611891, 14681455, 15317750, 16756485, 16828051, 24344204 and 1 more]; NDUFA2 (IntAct/CORUM) [PMID 12611891, 14681455, 15317750, 16756485, 16828051, 24344204 and 1 more]; NDUFA3 (IntAct/CORUM) [PMID 12611891, 14681455, 16756485, 16828051, 24344204, 30030361]; NDUFA4 (CORUM) [PMID 12611891]; NDUFA5 (IntAct/CORUM) [PMID 12611891, 14681455, 15317750, 16756485, 16828051, 24344204 and 1 more]; NDUFA6 (IntAct/CORUM) [PMID 12611891, 14681455, 16756485, 16828051, 24344204, 30030361]; NDUFA7 (IntAct/CORUM) [PMID 12611891, 14681455, 15317750, 16756485, 16828051, 24344204 and 1 more]; NDUFA8 (IntAct/CORUM) [PMID 12611891, 14681455, 16756485, 16828051, 24344204, 30030361]; NDUFA9 (IntAct/CORUM) [PMID 12611891, 14681455, 16756485, 16828051, 17438127, 24344204 and 1 more]; NDUFAB1 (IntAct/CORUM) [PMID 12611891, 14681455, 16756485, 16828051, 24344204, 30030361]; NDUFB1 (IntAct/CORUM) [PMID 12611891, 14681455, 16756485, 16828051, 24344204, 30030361]; NDUFB10 (IntAct/CORUM) [PMID 12611891, 14681455, 16756485, 16828051, 24344204, 30030361]; NDUFB11 (IntAct/CORUM) [PMID 12611891, 14681455, 16756485, 16828051, 24344204, 30030361]; NDUFB2 (IntAct/CORUM) [PMID 12611891, 14681455, 16756485, 16828051, 24344204, 30030361].
NDUFV3 is in a complex with NDUFB3 (IntAct/CORUM) [PMID 12611891, 14681455, 16756485, 16828051, 24344204, 30030361]; NDUFB4 (IntAct/CORUM) [PMID 12611891, 14681455, 16756485, 16828051, 24344204, 30030361]; NDUFB5 (IntAct/CORUM) [PMID 12611891, 14681455, 16756485, 16828051, 24344204, 30030361]; NDUFB6 (IntAct/CORUM) [PMID 12611891, 14681455, 16756485, 16828051, 24344204, 30030361]; NDUFB7 (IntAct/CORUM) [PMID 12611891, 14681455, 16756485, 16828051, 24344204, 30030361]; NDUFB8 (IntAct/CORUM) [PMID 12611891, 14681455, 16756485, 16828051, 17438127, 24344204 and 1 more]; NDUFB9 (IntAct/CORUM) [PMID 12611891, 14681455, 16756485, 16828051, 24344204, 30030361]; NDUFC1 (IntAct/CORUM) [PMID 12611891, 14681455, 16756485, 16828051, 24344204, 30030361]; NDUFC2 (IntAct/CORUM) [PMID 12611891, 14681455, 16756485, 16828051, 24344204, 30030361]; NDUFS1 (IntAct/CORUM) [PMID 12611891, 14681455, 15317750, 16756485, 16828051, 17438127 and 2 more]; NDUFS2 (IntAct/CORUM) [PMID 12611891, 14681455, 15317750, 16756485, 16828051, 17438127 and 2 more]; NDUFS3 (IntAct/CORUM) [PMID 12611891, 14681455, 15317750, 16756485, 16828051, 24344204 and 1 more]; NDUFS4 (IntAct/CORUM) [PMID 12611891, 14681455, 15317750, 16756485, 16828051, 17438127 and 2 more]; NDUFS5 (IntAct/CORUM) [PMID 12611891, 14681455, 16756485, 16828051, 24344204, 30030361]; NDUFS6 (IntAct/CORUM) [PMID 12611891, 14681455, 15317750, 16756485, 16828051, 17438127 and 2 more]; NDUFS7 (IntAct/CORUM) [PMID 12611891, 14681455, 15317750, 16756485, 16828051, 17438127 and 2 more]; NDUFS8 (IntAct/CORUM) [PMID 12611891, 14681455, 15317750, 16756485, 16828051, 24344204 and 1 more]; NDUFV1 (IntAct/CORUM) [PMID 12611891, 14681455, 15317750, 16756485, 16828051, 17438127 and 2 more]; NDUFV2 (IntAct/CORUM) [PMID 12611891, 14681455, 15317750, 16756485, 16828051, 17438127 and 2 more].